# neutrophil activation

Organism: Homo sapiens
Source: miEAA, miRPathDB GO Biological process mature

microRNAs (9):
- hsa-miR-1296-5p
- hsa-miR-133a-3p
- hsa-miR-133b
- hsa-miR-146a-5p
- hsa-miR-155-5p
- hsa-miR-30a-5p
- hsa-miR-324-3p
- hsa-miR-34a-5p
- hsa-miR-451a
